Organism: Danio rerio
Source: Gene Ontology annotations
Aspect: biological process
Evidence codes: IBA biological aspect of ancestor; IEA electronic annotation; IGI genetic interaction; IMP mutant phenotype; ISS sequence or structural similarity

Genes annotated directly (9):
- usp7 (ubiquitin specific peptidase 7 (herpes virus-associated)): involved in, IEA
- ddrgk1 (DDRGK domain containing 1): involved in, ISS
- mosmob (modulator of smoothened b): involved in, ISS
- tp53 (tumor protein p53): acts upstream of or within, IGI with ZFIN:ZDB-GENO-160415-2 PMID:25746004
- mapk14a (mitogen-activated protein kinase 14a): acts upstream of or within, IMP PMID:21159776
- vps35 (VPS35 retromer complex component): involved in, IEA
- adgrv1 (adhesion G protein-coupled receptor V1): involved in, ISS
- mdm2 (MDM2 proto-oncogene): acts upstream of or within, IGI with ZFIN:ZDB-GENO-160415-2 PMID:25746004; IGI with ZFIN:ZDB-GENO-160415-3 PMID:25746004; IGI with ZFIN:ZDB-GENO-160415-4 PMID:25746004
- ddi2 (DNA-damage inducible protein 2): involved in, ISS; IBA; IEA

Genes annotated directly: involved in, IBA (32):
usp10, usp11, usp12a, usp12b, usp13, usp16, usp19, usp20, usp21, usp22, usp24, usp25, usp28, usp2a, usp2b, usp3, usp30, usp31, usp33, usp34, usp36, usp37, usp4, usp40, usp42,
usp43b, usp44, usp45, usp46, usp47, usp48, usp5

Further genes annotated to more specific terms (15):
- bag2 (BAG cochaperone 2)
- bag4 (BAG cochaperone 4)
- bag6l (BCL2 associated athanogene 6, like)
- cdc37l1 (cell division cycle 37 like 1, HSP90 cochaperone)
- gapdh (glyceraldehyde-3-phosphate dehydrogenase)
- glmp (glycosylated lysosomal membrane protein)
- hsp90ab1 (heat shock protein 90 alpha family class B member 1)
- kdm8 (lysine demethylase 8)
- mdm4 (MDM4 regulator of p53)
- meis1b (Meis homeobox 1 b)
- mfsd1 (major facilitator superfamily domain containing 1)
- mul3 (mitochondrial E3 ubiquitin protein ligase 3)
- park7 (parkinson protein 7)
- syvn1 (synovial apoptosis inhibitor 1, synoviolin)
- utp25 (UTP25 small subunit processor component)

GO term: regulation of protein stability
Any process that affects the structure and integrity of a protein, altering the likelihood of its degradation or aggregation.
Identifier: GO:0031647
Parent terms: is a regulation of biological quality
Child terms with annotated genes: protein destabilization (2); protein stabilization (14)
